increased creatine kinase level
Rattus norvegicus, Rat Genome Database, Mammalian Phenotype annotations

increased level of the enzyme that catalyzes the reversible transfer of creatine to phosphocreatine

Identifier: MP:0020280
Synonyms: increased adenosine triphosphate-creatine transphosphorylase level; increased ATP:creatine N-phosphotransferase level; increased ATP:creatine phosphotransferase level; increased BB-CK; increased CK; increased CK-BB
Parent terms: is a increased enzyme/coenzyme level; is a abnormal creatine kinase level
Child terms with annotated genes: increased circulating creatine kinase level (1)

Genes whose perturbation gives this phenotype (2):
- Lamp2 (lysosome associated membrane protein 2): PMID:29720683
- Dmd (dystrophin): PMID:25005781
